decreased vertical activity
Mus musculus, Mouse Genome Informatics, Mammalian Phenotype annotations of single-gene genotypes

lesser than average time spent jumping or rearing

Identifier: MP:0002757
Synonyms: reduced activity in rearing test; reduced activity in vertical open field test; reduced rearing; reduced reconnoitering behavior; reduced reconnoitering behaviour; reduced vertical activity
Parent terms: is a abnormal vertical activity; is a hypoactivity

Genes whose perturbation gives this phenotype (199):
- Abcd1: Abcd1<tm1Kds>/Abcd1<tm1Kds> PMID:11875044
- Acer3: Acer3<tm1Cmao>/Acer3<tm1Cmao> PMID:26474409
- Adcy5: Adcy5<tm1Yish>/Adcy5<tm1Yish> PMID:12665504
- Adh7: Adh7<tm1Gdu>/Adh7<+> PMID:21075145
- Adra1d: Adra1d<tm1Jabl>/Adra1d<tm1Jabl> PMID:12874602
- Alk: Alk<tm2.1Ics>/Alk<+> PMID:24811761
- Ap4e1: Ap4e1<tm1a(KOMP)Wtsi>/Ap4e1<tm1a(KOMP)Wtsi> PMID:23870131; Ap4e1<tm1b(KOMP)Wtsi>/Ap4e1<tm1b(KOMP)Wtsi>; Ap4e1<em1(IMPC)J>/Ap4e1<em1(IMPC)J>
- Apod (apolipoprotein D): Apod<tm1Dsan>/Apod<tm1Dsan> PMID:18419796
- Apoe: Apoe<tm1Unc>/Apoe<tm1Unc> PMID:9724804
- Aspa: Aspa<nur7>/Aspa<nur7> PMID:26511242; Aspa<tm1b(EUCOMM)Wtsi>/Aspa<tm1b(EUCOMM)Wtsi>
- Atm: Atm<tm1Awb>/Atm<tm1Awb> PMID:8689683
- Atp2b1 (ATPase, Ca++ transporting, plasma membrane 1): Atp2b1<Tg(Thy1-CHMP2B*)1Rene>/Atp2b1<Tg(Thy1-CHMP2B*)1Rene> PMID:27329763
- Atp2b3: Atp2b3<em1(IMPC)J>/Atp2b3<em1(IMPC)J>
- Atxn3 (ataxin 3): Atxn3<tm1Isch>/Atxn3<tm1Isch> PMID:17764659
- Bach2 (BTB and CNC homology, basic leucine zipper transcription factor 2): Bach2<tm1b(EUCOMM)Wtsi>/Bach2<tm1b(EUCOMM)Wtsi>
- Bckdk: Bckdk<Gt(OST79912)Lex>/Bckdk<Gt(OST79912)Lex> PMID:27912058
- Bdnf: Bdnf<tm1Par>/Bdnf<+> PMID:10611369
- Bicdl1: Bicdl1<tm2b(EUCOMM)Wtsi>/Bicdl1<tm2b(EUCOMM)Wtsi>
- Borcs7: Borcs7<Q87X>/Borcs7<Q87X> PMID:30067980
- C2cd5 (C2 calcium-dependent domain containing 5): C2cd5<Gt(IST12020E4)Tigm>/C2cd5<Gt(IST12020E4)Tigm> PMID:29378832
- Cacna1a: Cacna1a<tm1Lory>/Cacna1a<+> PMID:28688851
- Cacng2 (calcium channel, voltage-dependent, gamma subunit 2): Cacng2<stg>/Cacng2<stg> PMID:15283975
- Camk2b: Camk2b<tm1b(EUCOMM)Hmgu>/Camk2b<+>
- Camk4: Camk4<tm1Arm>/Camk4<tm1Arm> PMID:11069976
- Caskin1 (CASK interacting protein 1): Caskin1<tm1.1Tayk>/Caskin1<tm1.1Tayk> PMID:30359304
- Cbarp: Cbarp<tm2e.1(EUCOMM)Hmgu>/Cbarp<tm2e.1(EUCOMM)Hmgu>; Cbarp<tm1.1Yamo>/Cbarp<tm1.1Yamo> PMID:26136667
- Cbr3: Cbr3<em1(IMPC)Ics>/Cbr3<em1(IMPC)Ics>
- Ccdc198: Ccdc198<em1(IMPC)Ccpcz>/Ccdc198<em1(IMPC)Ccpcz> PMID:37248239
- Ccdc28a: Ccdc28a<tm3b(EUCOMM)Wtsi>/Ccdc28a<tm3b(EUCOMM)Wtsi>
- Cct7 (chaperonin containing TCP1 subunit 7): Cct7<em1(IMPC)J>/Cct7<+>
- Cdh23: Cdh23<v>/Cdh23<v> PMID:5955164
- Cdh4: Cdh4<tm1b(EUCOMM)Wtsi>/Cdh4<tm1b(EUCOMM)Wtsi>
- Cfap119 (cilia and flagella associated protein 119): Cfap119<tm1b(EUCOMM)Hmgu>/Cfap119<tm1b(EUCOMM)Hmgu>
- cir: cir/cir PMID:11924819
- Ciz1: Ciz1<Gt(IST13830B6)Tigm>/Ciz1<Gt(IST13830B6)Tigm> PMID:27163549
- Ckmt1 (creatine kinase, mitochondrial 1, ubiquitous): Ckmt1<tm2Bew>/Ckmt1<tm2Bew> PMID:14977190
- ckr: ckr/ckr PMID:14709346
- Clcn1: Clcn1<em1(IMPC)Mbp>/Clcn1<em1(IMPC)Mbp>
- Clcn6: Clcn6<tm1Tjj>/Clcn6<tm1Tjj> PMID:16950870
- Cldn12: Cldn12<tm1.1(KOMP)Vlcg>/Cldn12<tm1.1(KOMP)Vlcg> PMID:31511021
- Clpp: Clpp<Gt(IST11134F10)Tigm>/Clpp<Gt(IST11134F10)Tigm> PMID:23851121; Clpp<Gt(IST13563G11)Tigm>/Clpp<Gt(IST13563G11)Tigm> PMID:23851121
- Cnr1: Cnr1<tm1Zim>/Cnr1<tm1Zim> PMID:10318962
- Col1a1: Col1a1<M1Jrt>/Col1a1<+> PMID:26277094
- Comt: Comt<tm1(COMT)Xzho>/Comt<tm1(COMT)Xzho> PMID:24509724
- Coq9: Coq9<tm1.1Lcl>/Coq9<tm1.1Lcl> PMID:23255162
- Cpe: Cpe<tm1Yplo>/Cpe<tm1Yplo> PMID:15358678; Cpe<tm1b(EUCOMM)Hmgu>/Cpe<tm1b(EUCOMM)Hmgu>
- Cplx2: Cplx2<tm1Bros>/Cplx2<tm1Bros> PMID:12915444
- Creb1: Creb1<tm1Gsc>/Creb1<tm1Gsc> PMID:8662559
- Crebbp: Crebbp<Gt(U-San)112Imeg>/Crebbp<+> PMID:9949198
- Crhr2 (corticotropin releasing hormone receptor 2): Crhr2<tm1Klee>/Crhr2<tm1Klee> PMID:12746321
- Cx3cl1: Cx3cl1<em3(IMPC)Ics>/Cx3cl1<em3(IMPC)Ics>
- Cybb: Cybb<tm1Din>/Cybb<tm1Din> PMID:16847341
- Cystm1: Cystm1<tm1b(EUCOMM)Hmgu>/Cystm1<tm1b(EUCOMM)Hmgu>
- Dbn1: Dbn1<tm1b(KOMP)Wtsi>/Dbn1<+>
- Ddhd2: Ddhd2<tm1Crv>/Ddhd2<tm1Crv> PMID:25267624
- Disc1: Disc1<m1H>/Disc1<m1H> PMID:26728762
- Dixdc1 (DIX domain containing 1): Dixdc1<tm1Bnrc>/Dixdc1<tm1Bnrc> PMID:22832659
- Dlg4: Dlg4<tm2.1Grnt>/Dlg4<tm2.1Grnt> PMID:14980210
- Dpp8: Dpp8<em1(IMPC)J>/Dpp8<em1(IMPC)J>
- Drd1: Drd1<tm1Jcd>/Drd1<tm1Jcd> PMID:7809078; Drd1<tm1Jcd>/Drd1<tm1Jcd> PMID:10884517
- Drd2: Drd2<tm1Ebo>/Drd2<tm1Ebo> PMID:11864730; Drd2<tm1Yyw>/Drd2<tm1Yyw> PMID:11069937; Drd2<tm1Ebo>/Drd2<+> PMID:7566118; 2 more
- Drd4: Drd4<tm1Dkg>/Drd4<tm1Dkg> PMID:9323127
- Dyrk1a: Dyrk1a<em1Kzy>/Dyrk1a<+> PMID:29223763
- Ehmt1 (euchromatic histone methyltransferase 1): Ehmt1<tm1Yshk>/Ehmt1<+> PMID:19896504
- Elfn1: Elfn1<tm1.1Jaru>/Elfn1<tm1.1Jaru> PMID:25047565
- Elovl5: Elovl5<em1(IMPC)Tcp>/Elovl5<em1(IMPC)Tcp>
- Emc3: Emc3<tm1b(EUCOMM)Wtsi>/Emc3<+>
- Espn: Espn<je>/Espn<je> PMID:5955164
- Esr1: Esr1<tm1.1Mma>/Esr1<tm1.1Mma> PMID:11593044
- Esr2: Esr2<tm1Mma>/Esr2<tm1Mma> PMID:11593044
- Esrra: Esrra<tm1.1(KOMP)Vlcg>/Esrra<tm1.1(KOMP)Vlcg>
- Fa2h: Fa2h<tm1Meck>/Fa2h<tm1Meck> PMID:18815260; Fa2h<tm1.1Hama>/Fa2h<tm1.1Hama> PMID:21491498
- Flnc (filamin C, gamma): Flnc<tm1.1Rsdf>/Flnc<+> PMID:26472074
- Gaa: Gaa<tm1Rabn>/Gaa<tm1Rabn> PMID:9668092
- Gabrb3: Gabrb3<tm1Geh>/Gabrb3<tm1Geh> PMID:17983671
- Galr2: Galr2<Gt(OST105469)Lex>/Galr2<Gt(OST105469)Lex>
- Gde1 (glycerophosphodiester phosphodiesterase 1): Gde1<tm1b(EUCOMM)Hmgu>/Gde1<tm1b(EUCOMM)Hmgu>
- Gdf5: Gdf5<em1(IMPC)H>/Gdf5<em1(IMPC)H>
- Ghrhr: Ghrhr<tm1.1(KOMP)Vlcg>/Ghrhr<tm1.1(KOMP)Vlcg>
- Gjb6: Gjb6<tm1Kwi>/Gjb6<tm1Kwi> PMID:12911759
- Gjc2: Gjc2<tm2.1Kwi>/Gjc2<+> PMID:21750683
- Glb1: Glb1<tm1Jmat>/Glb1<tm1Jmat> PMID:9337086
- Gng8: Gng8<tm1(tTA)Rtir>/Gng8<tm1(tTA)Rtir> PMID:23836683
- Gpr88: Gpr88<tm1.2Ics>/Gpr88<tm1.2Ics> PMID:26188600
- Gprasp1: Gprasp1<tm1Ics>/Gprasp1<tm1Ics> PMID:19712096
- Gria1: Gria1<em1(IMPC)Hmgu>/Gria1<em1(IMPC)Hmgu>
- Gria4: Gria4<tm1.1Mony>/Gria4<tm1.1Mony> PMID:17296559; Gria4<tm1Yfkk>/Gria4<tm1Yfkk> PMID:20662939
- Grid2: Grid2<tm1Mim>/Grid2<tm1Mim> PMID:7736576
- Grin1 (glutamate receptor, ionotropic, NMDA1 (zeta 1)): Grin1<tm1.1Ese>/Grin1<tm1.1Ese> PMID:19776282
- Grin2a: Grin2a<tm1Nak>/Grin2a<tm1Nak> PMID:8987814
- Grin2c: Grin2c<tm1Nak>/Grin2c<tm1Nak> PMID:8987814
- Grin2d: Grin2d<tm1Mim>/Grin2d<tm1Mim> PMID:8774946
- Gt(ROSA)26Sor: Gt(ROSA)26Sor<tm47(HTT)Arte>/Gt(ROSA)26Sor<+> PMID:26025364; Gt(ROSA)26Sor<tm48(HTT)Arte>/Gt(ROSA)26Sor<+> PMID:26025364; Gt(ROSA)26Sor<tm49(HTT)Arte>/Gt(ROSA)26Sor<+> PMID:26025364; 1 more
- Gtf2i: Gtf2i<tm1Vcam>/Gtf2i<+> PMID:20403157
- Gtf2ird1: Gtf2ird1<Tg(Alb1-Myc)166.8Sst>/Gtf2ird1<Tg(Alb1-Myc)166.8Sst> PMID:22652393
- Hdac4: Hdac4<em1Hcu>/Hdac4<em1Hcu> PMID:32153359
- Hdgf: Hdgf<tm1Sefr>/Hdgf<tm1Sefr> PMID:18570251
- Hexa: Hexa<tm1Grv>/Hexa<tm1Grv> PMID:14972652
- Hilpda: Hilpda<tm1Xen>/Hilpda<tm1Xen> PMID:28739822
- Hip1: Hip1<em1(IMPC)Hmgu>/Hip1<em1(IMPC)Hmgu>
- Hmga2: Hmga2<em1Sson>/Hmga2<em1Sson> PMID:34878116
- Hmgn1: Hmgn1<tm1Mbus>/Hmgn1<tm1Mbus> PMID:23620591
- Hprt1: Hprt1<tm1Detl>/Hprt1<tm1Detl> PMID:9413985; Hprt1<tm1Detl>/Y PMID:9413985; Hprt1<b-m1>/Y PMID:3221240
- Hrh1: Hrh1<tm1Wtn>/Hrh1<tm1Wtn> PMID:8917588
- Hsd17b1: Hsd17b1<tm1.1(KOMP)Vlcg>/Hsd17b1<tm1.1(KOMP)Vlcg>
- Htr1a: Htr1a<tm2Rhn>/Htr1a<+> PMID:16507009
- Htt: Htt<tm1Mfc>/Htt<tm1Mfc> PMID:17239451
- Idua: Idua<tm1Efn>/Idua<tm1Efn> PMID:16473336
- Ifng: Ifng<tm1Ts>/Ifng<tm1Ts> PMID:10080860
- Il2ra: Il2ra<tm1b(EUCOMM)Wtsi>/Il2ra<tm1b(EUCOMM)Wtsi>
- Ireb2: Ireb2<tm1.1Eal>/Ireb2<tm1.1Eal> PMID:24896637
- Isca1: Isca1<tm1b(KOMP)Wtsi>/Isca1<+>
- Kcne1: Kcne1<tm1b(EUCOMM)Hmgu>/Kcne1<tm1b(EUCOMM)Hmgu>
- Kcnh7: Kcnh7<em1(IMPC)Hmgu>/Kcnh7<em1(IMPC)Hmgu>
- Kcnj11: Kcnj11<tm1Sse>/Kcnj11<tm1Sse> PMID:16530794
- Kcnn2: Kcnn2<fri>/Kcnn2<fri> PMID:11442353
- Khdrbs2: Khdrbs2<Tg(LRRK2*R1441G)135Cjli>/Khdrbs2<+> PMID:23936174
- Lep: Lep<tm1b(EUCOMM)Hmgu>/Lep<tm1b(EUCOMM)Hmgu>
- Lmo1: Lmo1<tm1b(KOMP)Mbp>/Lmo1<tm1b(KOMP)Mbp>
- Lrrc41: Lrrc41<em1(IMPC)J>/Lrrc41<em1(IMPC)J>
- Lrrc49: Lrrc49<tm1b(EUCOMM)Wtsi>/Lrrc49<+>
- Maged1: Maged1<em1(IMPC)Mbp>/Maged1<em1(IMPC)Mbp>
- Magel2: Magel2<tm1Stw>/Magel2<tm1Stw> PMID:27436578
- Matr3: Matr3<em1Tcp>/Matr3<em1Tcp> PMID:33082323
- Mecp2: Mecp2<tm1Hzo>/Y PMID:12160743; Mecp2<tm1Pplt>/Y PMID:18557922; Mecp2<tm1Pplt>/Mecp2<+> PMID:18557922
- Mettl5: Mettl5<em1Schne>/Mettl5<em1Schne> PMID:32217665; Mettl5<em1(IMPC)Hmgu>/Mettl5<em1(IMPC)Hmgu>
- Mfsd2a: Mfsd2a<tm1Dls>/Mfsd2a<tm1Dls> PMID:23209793
- Miga1: Miga1<tm1b(EUCOMM)Wtsi>/Miga1<tm1b(EUCOMM)Wtsi>
- Minar2: Minar2<tm1b(KOMP)Wtsi>/Minar2<tm1b(KOMP)Wtsi> PMID:32954300
- Mmaa: Mmaa<em1(IMPC)J>/Mmaa<em1(IMPC)J>
- Msantd2: Msantd2<em1(IMPC)J>/Msantd2<em1(IMPC)J>
- Mtm1: Mtm1<tm1.1Jman>/Y PMID:22068590
- Myg1: Myg1<tm1Mphi>/Myg1<tm1Mphi> PMID:19818808
- Ndufs1: Ndufs1<tm1b(EUCOMM)Hmgu>/Ndufs1<+>
- Neurod2: Neurod2<em1(IMPC)Hmgu>/Neurod2<em1(IMPC)Hmgu>
- Nipsnap3b: Nipsnap3b<em1(IMPC)J>/Nipsnap3b<em1(IMPC)J>
- Nlgn3: Nlgn3<tm1.1Htz>/Y PMID:19360662
- Npepps (aminopeptidase puromycin sensitive): Npepps<em1(IMPC)Hmgu>/Npepps<em1(IMPC)Hmgu>
- Npy: Npy<tm1(cre)Tkar>/Npy<tm1(cre)Tkar> PMID:18616565
- Nrcam: Nrcam<tm1Gmt>/Nrcam<tm1Gmt> PMID:19540269
- Ogg1: Ogg1<tm1Yun>/Ogg1<tm1Yun> PMID:23143307
- Olfm2: Olfm2<tm1.1Sit>/Olfm2<tm1.1Sit> PMID:25218043
- Otop1: Otop1<ied>/Otop1<ied> PMID:15730345
- Park7: Park7<tm1Shn>/Park7<tm1Shn> PMID:15721235; Park7<tm1Xz>/Park7<tm1Xz> PMID:15799973
- Pbx4: Pbx4<em2Hncs>/Pbx4<em2Hncs> PMID:38230761
- Pcm1: Pcm1<tm1Asaw>/Pcm1<+> PMID:25697395
- Pcsk1n: Pcsk1n<tm1Jep>/Pcsk1n<tm1Jep> PMID:20367757
- Pde10a: Pde10a<tm1.1Njbr>/Pde10a<tm1.1Njbr> PMID:27058446
- Pepd: Pepd<tm1b(KOMP)Wtsi>/Pepd<tm1b(KOMP)Wtsi>
- Pgam5: Pgam5<tm1a(EUCOMM)Wtsi>/Pgam5<tm1a(EUCOMM)Wtsi> PMID:25222142
- Phf14: Phf14<em1(IMPC)Hmgu>/Phf14<+>
- Phf6: Phf6<em1Azbi>/Y PMID:30403997
- Pitrm1: Pitrm1<tm1a(KOMP)Wtsi>/Pitrm1<+> PMID:26697887
- Pitx3: Pitx3<ak>/Pitx3<ak> PMID:15728853; Pitx3<tm1.1(KOMP)Vlcg>/Pitx3<tm1.1(KOMP)Vlcg>
- Pla2g6: Pla2g6<tm1.1Hlw>/Pla2g6<tm1.1Hlw> PMID:30088174
- Plat: Plat<tm1Mlg>/Plat<tm1Mlg> PMID:10762331
- Prnp (prion protein): Prnp<tm2Lnq>/Prnp<tm2Lnq> PMID:19709627
- Psip1: Psip1<Gt(betageo)1Hgs>/Psip1<Gt(betageo)1Hgs> PMID:16980622
- Pstpip2: Pstpip2<m1Bcs>/Pstpip2<m1Bcs> PMID:22646813
- Ptpra: Ptpra<tm1Cjp>/Ptpra<tm1Cjp> PMID:12932834
- Qrfp: Qrfp<tm1Stak>/Qrfp<tm1Stak> PMID:27835635
- Rnf10: Rnf10<tm1b(KOMP)Wtsi>/Rnf10<tm1b(KOMP)Wtsi>
- Rtn4r: Rtn4r<tm1Gogo>/Rtn4r<tm1Gogo> PMID:18043741; Rtn4r<tm1Gogo>/Rtn4r<+> PMID:18043741
- Scarb1: Scarb1<tm1b(EUCOMM)Wtsi>/Scarb1<tm1b(EUCOMM)Wtsi>
- Scube3: Scube3<m1Mhda>/Scube3<m1Mhda> PMID:27815347
- Selenon: Selenon<tm1Begg>/Selenon<tm1Begg> PMID:23325319
- Selenop: Selenop<tm1Rfb>/Selenop<tm1Rfb> PMID:22487427
- Serac1: Serac1<em1(IMPC)Tcp>/Serac1<em1(IMPC)Tcp>
- Sez6: Sez6<tm1.1Sest>/Sez6<tm1.1Sest> PMID:18031681
- Shank3: Shank3<tm2Gfng>/Shank3<tm2Gfng> PMID:21423165; Shank3<tm1Yhj>/Shank3<tm1Yhj> PMID:21558424; Shank3<tm1.2Bux>/Shank3<tm1.2Bux> PMID:24652766; 3 more
- Slc12a5: Slc12a5<tm1Hsav>/Slc12a5<tm2Hsav> PMID:15813942
- Slc18a2: Slc18a2<tm1Mca>/Slc18a2<+> PMID:17898223
- Slc6a2: Slc6a2<tm1Mca>/Slc6a2<tm1Mca> PMID:11124980
- Slc6a3: Slc6a3<tm1Mca>/Slc6a3<tm1Mca> PMID:12617953; Slc6a3<tm1Rbl>/Slc6a3<tm1Rbl> PMID:25331903; Slc6a3<tm1Rbl>/Slc6a3<+> PMID:25331903
- Smn1: Smn1<tm1.1Dscd>/Smn1<tm1.1Dscd> PMID:20705738; Smn1<tm1Msd>/Smn1<tm1.1Dscd> PMID:20705738
- Snap25: Snap25<tm1Mtaka>/Snap25<tm1Mtaka> PMID:21949876
- Sp4 (trans-acting transcription factor 4): Sp4<tm3(Sp4)Krc>/Sp4<tm3(Sp4)Krc> PMID:15558077
- Sstr2: Sstr2<tm1Rgs>/Sstr2<tm1Rgs> PMID:11029646
- Strbp: Strbp<em1(IMPC)Hmgu>/Strbp<em1(IMPC)Hmgu>
- Susd4 (sushi domain containing 4): Susd4<tm1Lex>/Susd4<tm1Lex> PMID:32179479
- Tars3: Tars3<em1(IMPC)J>/Tars3<em1(IMPC)J>
- Tbck: Tbck<tm1b(EUCOMM)Hmgu>/Tbck<+> PMID:37353954
- Tg: Tg<em1(IMPC)J>/Tg<em1(IMPC)J>
- Thoc6: Thoc6<em5(IMPC)Tcp>/Thoc6<+>
- Thrb: Thrb<tm1.1Syc>/Thrb<tm1.1Syc> PMID:15983791
- Tnf: Tnf<tm1Sek>/Tnf<tm1Sek> PMID:11063830
- Tpp1: Tpp1<tm1Plob>/Tpp1<tm1Plob> PMID:15483130
- Trib2: Trib2<Tg(Thy1-Trh/APP*)2.1Ingm>/Trib2<Tg(Thy1-Trh/APP*)2.1Ingm> PMID:21900558
- Trmt1l: Trmt1l<Gt(W027A02)Wrst>/Trmt1l<Gt(W027A02)Wrst> PMID:17198746
- Tyw1: Tyw1<tm1b(KOMP)Wtsi>/Tyw1<tm1b(KOMP)Wtsi>
- Ube3a (ubiquitin protein ligase E3A): Ube3a<em1(IMPC)Hmgu>/Ube3a<em1(IMPC)Hmgu>
- Ube3c: Ube3c<tm1b(EUCOMM)Hmgu>/Ube3c<tm1b(EUCOMM)Hmgu>
- Ubr1: Ubr1<tm1Avar>/Ubr1<tm1Avar> PMID:16311597
- Vangl2: Vangl2<Lp>/Vangl2<+> PMID:5955164
- Vdr: Vdr<tm1Ska>/Vdr<tm1Ska> PMID:15639181; Vdr<em1(IMPC)Hmgu>/Vdr<em1(IMPC)Hmgu>
- Vezt: Vezt<tm1b(EUCOMM)Hmgu>/Vezt<+>
- Vps35: Vps35<Gt(RRK261)Byg>/Vps35<+> PMID:26203154
- Wfs1: Wfs1<tm1Koks>/Wfs1<tm1Koks> PMID:19041897
- Wsb2: Wsb2<tm1b(EUCOMM)Hmgu>/Wsb2<tm1b(EUCOMM)Hmgu>
